Relations of Homo sapiens NBR2 in curated interaction databases, through Pathway Commons

NBR2 interacts with AGO4 (BioGRID) [PMID 33961781]; ATF2 (BIND) [PMID 15546613]; BCL6 (BIND) [PMID 15531890, 15577913]; CTNNB1 (BIND) [PMID 15304487]; E2F1 (BIND) [PMID 10766737, 11799066, 11799067]; E2F2 (BIND) [PMID 10766737]; E2F3 (BIND) [PMID 10766737]; E2F4 (BIND) [PMID 10766737, 11799066, 11799067, 15525513, 15782160]; ESR1 (BIND) [PMID 15304487]; ETS2 (BIND) [PMID 12637547]; GMIP (BioGRID) [PMID 33961781]; JUN (BIND) [PMID 15546613]; MBD2 (BIND) [PMID 14633992]; NCOA3 (BIND) [PMID 15788656]; NCOR1 (BIND) [PMID 15531890, 15788656]; NCOR2 (BIND) [PMID 15531890]; PITRM1 (BioGRID) [PMID 33961781]; RBL2 (BIND) [PMID 10766737, 15525513, 15861133]; SNRPA1 (BioGRID) [PMID 30021884]; SRC (BIND) [PMID 15788656]; TAF1 (BIND) [PMID 15988478].